phloem, root (part 1 of 2)
Oryza sativa, Plant Cell Marker DataBase

Plant Ontology: PO:0005417
Tissue: root

Markers, experimental evidence (18):
- LOC4327351 (calmodulin-like protein 1): PMID 32943451, 33824350
- LOC4327705 (uncharacterized LOC4327705): PMID 32943451, 33824350
- LOC4328205 (bZIP transcription factor 11): PMID 32943451, 33824350
- LOC4330880 (universal stress protein PHOS32): PMID 32943451, 33824350
- LOC4334306 (uncharacterized LOC4334306): PMID 32943451, 33824350
- LOC4336990 (heavy metal-associated isoprenylated plant protein 35): PMID 32943451, 33824350
- LOC4338844 (amino acid permease 3): PMID 32943451, 33824350
- LOC4341174 (uncharacterized LOC4341174): PMID 32943451, 33824350
- LOC4343454 (NDR1/HIN1-like protein 2): PMID 32943451, 33824350
- LOC4343752 (GDSL esterase/lipase At4g10955): PMID 32943451, 33824350
- LOC4344628 (pentatricopeptide repeat-containing protein At5g50390, chloroplastic): PMID 32943451, 33824350
- LOC4347275 (probable calcium-binding protein CML15): PMID 32943451, 33824350
- LOC9266485 (uncharacterized LOC9266485): PMID 32943451, 33824350
- LOC9268037 (protein CYSTEINE-RICH TRANSMEMBRANE MODULE 11): PMID 32943451, 33824350
- LOC9270534 (early nodulin-like protein 18): PMID 32943451, 33824350
- Os02g0581200: PMID 32943451, 33824350
- Os05g0130200: PMID 32943451, 33824350
- Os12g0160100: PMID 32943451, 33824350

Markers, scrna-seq evidence (3554):
LOC_Os01g24440, LOC4337945, LOC_Os09g16330, LOC_Os12g19381, LOC_Os12g25120, LOC_Os07g02940, LOC_Os11g13390, LOC_Os06g02900, LOC4329656, LOC_Os09g17146, LOC4327785, LOC_Os08g31880, LOC_Os04g57520, LOC_Os02g46520, LOC_Os05g49050, LOC_Os08g31830, LOC_Os03g14880, LOC_Os05g15150, LOC_Os01g01660, LOC_Os02g47600, LOC_Os04g42760, LOC_Os05g45930, LOC4330602, LOC_Os06g47890, LOC_Os01g09560,
LOC_Os05g39250, LOC_Os02g05630, LOC_Os02g09890, LOC4349390, LOC_Os02g09830, LOC_Os03g27290, LOC_Os09g03210, LOC_Os03g22340, LOC_Os03g18850, LOC_Os01g16146, LOC_Os05g39260, LOC_Os03g45779, LOC_Os04g39170, LOC_Os10g40540, LOC_Os04g56450, LOC_Os04g47180, LOC_Os07g38530, LOC_Os04g46440, LOC_Os01g21180, LOC_Os03g16860, LOC_Os01g51840, LOC_Os10g41510, LOC_Os05g48410, LOC_Os08g45210, LOC_Os04g45200,
LOC_Os06g35650, LOC_Os03g16670, LOC_Os05g02760, LOC_Os07g06830, LOC_Os01g08090, LOC_Os06g51420, LOC_Os12g29340, LOC_Os01g67850, LOC_Os09g28480, LOC_Os12g43530, LOC_Os11g47510, LOC_Os01g66200, LOC_Os11g18170, LOC_Os07g46800, LOC_Os07g31490, LOC_Os06g05520, LOC_Os03g55310, LOC_Os04g58030, LOC_Os01g42380, LOC_Os05g31470, LOC_Os03g04870, LOC_Os08g03610, LOC_Os06g40850, LOC_Os09g09560, LOC_Os03g12620,
LOC_Os06g06720, LOC4327216, LOC_Os04g45900, LOC_Os06g43900, LOC_Os01g03740, LOC_Os02g02920, LOC_Os04g39150, LOC_Os03g39820, LOC_Os05g46480, LOC_Os01g71990, LOC_Os10g41370, LOC_Os01g51060, LOC_Os06g41090, LOC_Os11g06300, LOC_Os08g28860, LOC_Os03g50160, Os08g0165901, LOC_Os12g43340, LOC_Os01g09030, LOC_Os09g15320, LOC_Os04g35534, LOC_Os01g56240, LOC_Os01g42460, LOC_Os05g44080, LOC_Os07g12340,
LOC_Os05g49170, LOC_Os01g32780, LOC_Os06g04940, LOC_Os10g36650, LOC_Os05g02060, LOC_Os05g50730, LOC_Os03g40670, LOC_Os04g56290, LOC_Os01g73234, LOC_Os03g04460, LOC_Os09g34340, LOC_Os07g46920, LOC_Os07g41600, LOC_Os04g41540, LOC4329322, LOC_Os08g40150, LOC_Os08g31800, LOC_Os06g49200, LOC_Os12g12300, LOC_Os05g23720, LOC9266795, LOC_Os01g72520, LOC4334238, LOC_Os07g26440, LOC4331501,
LOC_Os04g54430, LOC_Os03g55590, LOC_Os05g09490, LOC_Os12g37060, LOC_Os07g48130, LOC_Os10g37770, LOC_Os01g17390, LOC_Os05g34270, LOC_Os07g44660, LOC_Os02g27960, LOC_Os01g65094, LOC_Os02g10510, LOC_Os08g13699, LOC_Os12g35620, LOC_Os01g73570, LOC_Os03g08390, LOC_Os03g27190, LOC_Os03g30570, LOC_Os01g60190, LOC_Os03g20600, LOC_Os04g47970, LOC_Os05g05680, LOC_Os04g48380, LOC_Os02g32980, LOC_Os06g16919,
LOC_Os07g07410, LOC_Os03g55720, LOC_Os02g51390, LOC_Os05g39990, LOC_Os01g10440, LOC_Os06g11030, LOC_Os04g24170, LOC_Os05g28280, LOC_Os02g35950, LOC_Os02g42860, LOC_Os05g35444, LOC_Os05g01510, LOC_Os01g59180, LOC_Os07g32412, LOC_Os01g53600, LOC_Os11g29290, LOC_Os05g09740, LOC_Os04g51130, LOC_Os03g26820, LOC4330485, LOC_Os06g12220, LOC_Os02g19140, LOC_Os09g39350, LOC_Os06g49500, LOC_Os07g01950,
LOC_Os05g49410, LOC_Os03g19840, LOC_Os09g38510, LOC_Os06g12560, LOC_Os08g02400, LOC_Os11g42290, LOC_Os01g69270, LOC_Os03g02920, LOC_Os09g04730, LOC_Os03g48090, OJ1567_G09.121, LOC_Os07g03810, LOC_Os03g18890, LOC_Os06g38660, LOC_Os04g59150, LOC_Os01g61680, LOC_Os09g21710, LOC_Os03g01012, LOC_Os09g32820, LOC_Os04g37690, LOC4324860, LOC_Os10g05980, LOC_Os04g41960, LOC_Os07g31884, LOC_Os03g16690,
LOC_Os01g68030, LOC_Os05g20304, LOC_Os05g38000, LOC_Os12g13130, LOC_Os09g36120, LOC4341221, LOC_Os01g54340, LOC_Os04g59494, LOC4339474, LOC_Os02g02700, LOC_Os07g06750, LOC_Os02g50640, LOC_Os10g34540, LOC_Os01g18050, LOC_Os10g42630, LOC_Os10g06000, LOC_Os08g01770, LOC_Os05g14180, LOC4347059, LOC_Os07g43510, LOC_Os08g34270, LOC4342377, LOC_Os08g40500, LOC_Os03g07300, LOC_Os02g32450,
LOC_Os07g16140, LOC_Os05g27790, LOC_Os03g62110, LOC_Os04g57720, LOC_Os09g12750, LOC_Os01g06470, LOC4324306, LOC_Os02g50850, LOC_Os10g37190, LOC_Os07g17400, LOC_Os02g58554, LOC_Os03g32470, LOC_Os12g35030, LOC_Os12g34010, LOC_Os07g42640, LOC_Os07g35790, LOC_Os09g20990, LOC_Os06g09450, LOC_Os09g25090, LOC_Os04g16970, LOC_Os02g37180, LOC_Os05g04860, LOC_Os08g42440, LOC_Os05g11780, LOC_Os09g33790,
LOC_Os08g37760, LOC_Os03g50070, LOC_Os05g28480, LOC_Os05g41760, LOC_Os04g51270, LOC_Os06g02630, LOC_Os03g15080, LOC_Os04g39210, LOC_Os01g14690, LOC_Os01g52214, LOC_Os02g42134, LOC_Os02g46210, LOC4327090, LOC_Os02g36840, LOC_Os01g64640, LOC_Os07g39710, LOC_Os04g15580, LOC_Os01g48960, LOC_Os11g20790, LOC_Os07g43360, LOC_Os06g07490, LOC_Os02g56370, LOC_Os01g17050, LOC_Os11g47760, LOC_Os05g25770,
LOC_Os01g50910, LOC_Os03g07570, LOC_Os03g62030, LOC_Os04g48230, LOC_Os06g07070, LOC_Os11g09180, LOC_Os04g53950, LOC_Os08g33460, LOC_Os06g39708, LOC_Os08g38600, LOC_Os04g57610, LOC_Os03g49380, LOC_Os01g40870, LOC_Os03g24060, LOC_Os12g07650, LOC_Os09g30418, LOC_Os12g38270, LOC_Os03g52690, LOC_Os12g36910, LOC_Os02g42740, LOC_Os12g07580, LOC4326673, LOC_Os11g19290, LOC_Os11g36340, LOC_Os05g33610,
LOC_Os02g21280, LOC_Os05g04380, LOC_Os02g05330, LOC_Os03g17870, LOC_Os03g59220, LOC4326224, LOC_Os09g19954, LOC_Os04g08320, LOC_Os01g34780, LOC_Os05g43830, LOC_Os07g44610, LOC_Os05g38040, LOC_Os01g63940, LOC_Os09g29080, LOC_Os01g72320, LOC107278172, LOC_Os04g58280, LOC_Os02g20170, LOC_Os01g58022, LOC_Os05g34540, LOC_Os09g28390, LOC_Os06g40630, LOC_Os12g39220, LOC_Os01g73940, LOC_Os02g37060,
LOC_Os07g46390, LOC_Os01g11600, LOC_Os11g04104, LOC_Os02g50860, LOC_Os04g43060, LOC_Os03g45220, LOC_Os04g51120, LOC_Os03g52420, LOC_Os01g48130, LOC_Os10g40250, LOC_Os01g71200, LOC4342080, LOC_Os09g02650, LOC_Os05g04700, LOC_Os06g11290, LOC_Os05g46570, LOC_Os01g68700, LOC_Os07g36820, LOC_Os04g40980, LOC_Os12g29550, LOC_Os07g10890, LOC_Os09g29510, LOC_Os07g48290, LOC_Os02g05430, LOC_Os05g01480,
LOC_Os03g46660, LOC_Os09g24980, LOC_Os07g09970, LOC_Os05g05470, LOC_Os12g04210, LOC_Os04g16866, LOC_Os04g35840, LOC_Os12g02750, LOC_Os12g37910, LOC4347446, Os01g0777900, LOC_Os04g17479, LOC_Os05g37330, LOC_Os03g61490, LOC_Os12g41140, LOC_Os05g37950, LOC_Os06g04530, LOC_Os07g32010, LOC_Os07g02850, LOC_Os09g02729, LOC_Os02g44930, LOC_Os06g37510, LOC4325138, LOC_Os07g09330, LOC_Os06g02420,
LOC_Os03g61500, LOC_Os06g05430, LOC_Os07g37550, LOC_Os07g41360, LOC_Os02g12900, LOC_Os06g14510, LOC_Os04g32980, LOC_Os05g48690, LOC_Os01g13030, LOC_Os10g42830, LOC_Os02g41670, LOC_Os06g43680, LOC_Os03g19240, LOC_Os01g37750, LOC_Os08g29660, LOC_Os11g43520, LOC_Os04g10350, LOC_Os08g36920, LOC_Os01g09220, LOC_Os02g52550, LOC_Os12g02300, LOC_Os03g17980, LOC4335736, LOC_Os08g25590, LOC_Os09g12570,
LOC_Os01g07130, LOC_Os09g35680, LOC4340005, LOC_Os07g48810, LOC_Os05g09580, LOC_Os06g43030, LOC_Os12g32180, LOC_Os08g05660, LOC_Os07g01020, LOC_Os04g50990, LOC_Os05g51830, LOC_Os06g42720, LOC_Os01g64440, LOC_Os06g17440, Os05g0464300, LOC_Os12g44380, LOC_Os04g16450, LOC_Os05g27780, LOC_Os01g38120, LOC_Os12g33300, LOC_Os05g50610, LOC_Os01g35040, LOC_Os04g54210, LOC_Os01g49920, LOC_Os06g05880,
LOC_Os03g20900, LOC_Os08g43540, LOC_Os07g27870, LOC_Os01g46610, LOC_Os08g08205, LOC_Os01g14020, LOC_Os04g34100, LOC_Os06g09900, LOC_Os03g52340, LOC4331807, LOC_Os05g01190, LOC_Os02g02424, LOC_Os11g41150, LOC_Os07g44890, LOC_Os11g42350, LOC4339579, LOC_Os08g25799, LOC_Os10g36924, LOC_Os03g05740, LOC_Os06g33880, LOC_Os03g25450, LOC_Os08g41830, LOC_Os05g02140, LOC_Os05g06320, LOC_Os03g55820,
LOC_Os09g25060, LOC_Os12g36210, LOC_Os05g47670, LOC4333435, LOC_Os01g47780, LOC_Os07g27790, LOC_Os08g05830, LOC_Os02g32250, LOC_Os05g34980, LOC_Os04g43824, LOC_Os01g17150, LOC_Os03g14530, LOC_Os02g37290, LOC_Os03g41200, LOC_Os07g43940, LOC_Os02g04369, LOC_Os01g41900, LOC4344784, LOC_Os08g27720, LOC_Os03g27210, LOC_Os04g33920, LOC_Os04g32880, LOC_Os03g10060, LOC_Os03g15910, LOC_Os02g50210,
LOC4351300, LOC_Os02g36000, LOC_Os10g02270, LOC_Os03g51610, LOC_Os12g30030, LOC_Os01g07200, LOC_Os05g30510, LOC_Os10g21460, LOC_Os06g50520, LOC_Os03g61600, LOC_Os05g23620, LOC_Os01g49160, LOC_Os04g33390, LOC_Os02g21660, LOC_Os06g20430, LOC_Os08g36970, LOC_Os06g48600, LOC_Os07g03319, LOC_Os03g38500, LOC_Os08g16830, LOC_Os08g44680, LOC_Os05g02310, LOC_Os12g43560, LOC_Os02g03100, LOC_Os08g44240,
LOC_Os12g05000, LOC_Os07g22680, LOC_Os05g16054, LOC_Os04g32480, LOC_Os12g37650, LOC_Os08g02410, LOC_Os02g53410, LOC_Os04g58160, LOC_Os03g61019, LOC_Os12g36030, LOC_Os05g29974, LOC_Os04g28310, LOC_Os08g09350, LOC_Os08g33340, LOC_Os09g32010, LOC9266317, LOC_Os01g33020, LOC_Os06g07630, LOC_Os01g70540, LOC_Os10g37660, LOC_Os03g38520, LOC_Os01g09860, LOC_Os12g32280, LOC_Os03g53800, LOC_Os01g71980,
LOC_Os01g61670, LOC_Os03g49610, LOC_Os01g40570, LOC_Os07g49330, LOC_Os10g13670, LOC_Os05g15300, LOC_Os07g48490, LOC_Os05g36280, LOC_Os03g02780, LOC_Os06g05440, LOC_Os10g39120, LOC_Os01g72460, LOC_Os03g13390, LOC_Os08g02080, LOC_Os02g53320, LOC_Os07g47110, LOC_Os04g34170, LOC_Os01g53420, LOC_Os08g40570, LOC_Os09g35760, LOC_Os03g11340, LOC_Os07g01310, LOC_Os03g62790, LOC_Os03g45930, LOC_Os06g49640,
LOC_Os05g45270, LOC_Os02g46620, LOC_Os07g29290, LOC_Os06g51520, LOC_Os09g05020, LOC_Os03g14730, LOC_Os02g37830, LOC_Os06g38430, LOC_Os02g41680, LOC_Os06g33570, LOC_Os02g02524, LOC_Os12g38400, LOC_Os02g39910, LOC_Os05g48290, LOC_Os02g47850, LOC_Os05g48930, LOC_Os04g44910, LOC_Os05g13330, LOC_Os03g04250, LOC_Os05g48230, LOC_Os06g32980, LOC_Os10g01134, LOC_Os11g43140, LOC_Os03g63320, LOC_Os11g20170,
LOC_Os04g57370, LOC_Os06g04390, LOC_Os04g51250, LOC_Os02g10720, LOC_Os10g31320, LOC_Os03g19280, LOC4351276, LOC_Os06g48650, LOC_Os08g02120, LOC_Os02g55870, LOC_Os06g34120, LOC_Os08g08040, LOC4325198, LOC_Os02g40260, LOC_Os01g68300, LOC_Os07g13834, LOC_Os01g02290, LOC_Os02g34250, LOC_Os10g37340, LOC_Os03g29460, LOC_Os12g08130, LOC_Os01g62840, LOC_Os08g43350, LOC_Os03g02030, LOC_Os02g46610,
LOC_Os02g37430, LOC_Os03g60570, LOC_Os01g51800, LOC_Os07g39470, LOC_Os06g44370, LOC_Os06g15820, LOC_Os02g42290, LOC_Os05g45310, LOC_Os04g53240, LOC_Os01g42470, LOC_Os03g44820, LOC_Os07g08070, LOC_Os08g32500, LOC_Os09g25040, LOC_Os03g47270, LOC_Os11g04174, LOC_Os05g01110, LOC_Os01g41710, LOC_Os05g40770, LOC_Os12g07030, LOC_Os04g36700, LOC_Os10g39170, LOC_Os06g45360, LOC_Os04g57550, LOC_Os04g51830,
LOC_Os04g30430, LOC_Os12g02980, LOC_Os05g36260, LOC_Os02g01510, LOC_Os05g48220, LOC_Os02g26794, LOC_Os11g47580, LOC_Os02g42320, LOC_Os05g49880, LOC_Os07g14270, LOC_Os05g46840, LOC_Os01g48500, LOC_Os03g61470, LOC_Os02g50470, LOC_Os02g44320, LOC_Os10g34730, LOC_Os03g01250, LOC_Os02g29320, LOC_Os03g14610, LOC_Os07g40240, LOC_Os12g43930, LOC_Os03g32314, LOC_Os04g51172, LOC_Os02g39550, LOC_Os07g23640,
LOC_Os03g52880, LOC_Os05g06280, LOC_Os11g32240, LOC_Os01g07950, LOC_Os12g05110, LOC_Os07g47620, LOC_Os02g13520, LOC_Os06g36560, LOC_Os01g12830, LOC_Os01g64870, LOC_Os07g29640, LOC4334822, LOC_Os01g11460, LOC_Os03g63480, LOC_Os06g30480, LOC_Os03g49710, LOC4345048, LOC_Os05g07070, LOC_Os07g39310, LOC_Os02g53250, LOC_Os04g54810, LOC_Os02g39890, LOC_Os03g20560, LOC_Os01g56969, LOC_Os11g35320,
LOC_Os07g46380, LOC_Os03g17700, LOC_Os01g55490, LOC_Os07g45060, LOC_Os06g10020, LOC4338423, LOC_Os11g26850, LOC_Os08g45220, LOC_Os01g57968, LOC_Os12g38910, LOC_Os10g39810, LOC_Os02g16620, LOC_Os03g08710, LOC_Os10g17489, LOC_Os01g49770, LOC_Os06g30640, LOC_Os05g22724, LOC_Os08g40690, LOC_Os11g07450, LOC_Os06g05650, LOC_Os08g15050, LOC_Os02g56250, LOC_Os03g49620, LOC_Os07g33660, LOC_Os08g25050,
LOC_Os01g48440, LOC_Os06g21690, LOC4345318, LOC_Os03g52450, LOC_Os05g49150, LOC_Os10g41240, LOC_Os03g16170, LOC_Os02g44540, LOC_Os07g26690, LOC_Os07g26940, LOC_Os06g01770, LOC_Os05g23320, LOC_Os10g21810, LOC_Os02g06430, LOC_Os03g22370, LOC_Os02g50810, LOC_Os12g03880, LOC4331164, LOC_Os03g56190, LOC_Os09g01590, LOC_Os03g15730, LOC_Os03g27370, LOC_Os09g29370, LOC_Os04g44320, LOC_Os12g40570,
LOC_Os02g21890, LOC_Os09g20900, LOC_Os03g46490, LOC_Os02g50230, LOC_Os08g03650, LOC4337936, LOC_Os05g33510, LOC_Os09g37230, LOC_Os09g12600, LOC_Os01g51170, LOC_Os05g44050, LOC_Os11g10050, LOC_Os03g64260, LOC_Os06g39390, LOC_Os03g27960, LOC_Os01g62190, LOC4345399, LOC_Os06g05790, LOC_Os12g41220, LOC_Os01g72430, LOC_Os07g27150, LOC_Os01g54940, LOC4324162, LOC_Os01g02940, LOC_Os06g50860,
LOC_Os04g45020, LOC_Os10g14870, LOC_Os03g12590, LOC_Os06g17070, LOC_Os03g16740, LOC_Os11g47590, LOC_Os07g09420, LOC_Os09g21470, LOC_Os03g18770, LOC_Os05g35190, LOC_Os05g40630, LOC_Os03g28160, LOC_Os10g17770, LOC_Os03g59680, LOC_Os12g02310, LOC_Os07g42200, LOC_Os01g22870, LOC_Os09g24250, LOC_Os06g12790, LOC_Os09g20550, LOC_Os01g06500, LOC_Os01g43750, LOC_Os12g29430, LOC_Os05g06720, LOC_Os01g37480,
LOC_Os03g63860, LOC_Os04g23580, LOC_Os08g35600, LOC_Os01g57570, LOC_Os03g02400, LOC_Os02g51290, LOC_Os06g22690, LOC4333090, LOC_Os07g08770, LOC_Os07g23570, LOC_Os04g52180, LOC4347271, LOC_Os06g19480, LOC_Os03g32160, LOC_Os08g42410, LOC4352747, LOC_Os11g05562, LOC_Os12g03740, LOC_Os05g19370, LOC_Os01g13090, LOC_Os06g02810, LOC_Os11g13890, LOC_Os01g67350, LOC_Os11g26790, LOC_Os03g62010,
LOC_Os02g52420, LOC_Os10g36260, LOC4326823, LOC_Os02g38840, LOC_Os08g09240, LOC_Os10g05680, LOC_Os05g15520, LOC_Os03g19040, LOC_Os02g35860, LOC_Os02g26370, LOC_Os01g62880, LOC_Os07g01140, LOC_Os04g46160, LOC4351353, LOC_Os05g51700, LOC_Os04g45730, LOC_Os03g10340, LOC_Os03g21030, LOC_Os02g09590, LOC_Os01g64090, LOC_Os05g10590, LOC_Os07g25450, LOC_Os07g07000, LOC_Os02g05680, LOC_Os08g45180,
LOC_Os07g48310, LOC_Os07g47660, LOC_Os02g11720, LOC4351500, LOC_Os01g67040, LOC_Os02g30380, LOC_Os08g03579, LOC_Os01g03914, LOC_Os11g38010, LOC_Os11g42170, LOC_Os04g54230, LOC_Os05g03934, LOC_Os03g62750, LOC_Os04g12720, LOC_Os03g07800, LOC_Os04g14790, LOC_Os11g38520, LOC_Os07g02880, LOC_Os03g43970, LOC_Os03g10750, LOC_Os08g14460, LOC_Os05g01560, LOC_Os05g23393, LOC4345613, LOC_Os07g09010,
LOC_Os01g64310, LOC_Os03g19680, LOC_Os01g64250, LOC_Os03g12470, LOC4344327, LOC_Os08g04400, LOC_Os04g45910, LOC_Os02g10180, LOC_Os01g45720, LOC_Os07g11070, LOC_Os04g52479, LOC_Os02g50270, LOC_Os08g07440, LOC_Os03g01850, LOC_Os07g36740, LOC_Os08g40510, LOC_Os10g26850, LOC_Os01g42520, LOC_Os02g12560, LOC_Os02g57540, LOC4331215, LOC_Os05g02990, LOC_Os04g38880, LOC_Os05g10650, LOC4351499,
LOC_Os02g18390, LOC_Os06g08770, LOC_Os07g44140, LOC_Os08g37050, LOC_Os01g02360, LOC_Os11g11490, LOC_Os05g45840, LOC4326767, LOC_Os07g19444, LOC_Os05g32630, LOC_Os04g49550, LOC_Os12g09280, LOC_Os03g52390, LOC_Os03g18910, LOC_Os06g11520, LOC_Os03g57349, LOC_Os02g38340, LOC_Os08g07630, LOC_Os02g01030, LOC_Os03g21370, LOC_Os02g02840, LOC_Os11g42550, LOC_Os01g36240, LOC_Os07g22600, LOC_Os07g07340,
LOC_Os03g03640, LOC_Os04g50970, LOC4327635, LOC_Os07g38140, LOC_Os07g12530, LOC_Os07g02200, LOC_Os05g30940, LOC_Os05g46890, LOC_Os08g04350, LOC112936021, LOC_Os04g36859, LOC_Os01g55190, LOC_Os03g12390, LOC_Os07g05880, LOC_Os06g05000, LOC_Os01g67000, LOC4328869, LOC_Os02g51970, LOC_Os02g49080, LOC_Os03g46060, LOC_Os11g44430, LOC_Os09g30010, LOC_Os04g40950, LOC_Os10g13914, LOC_Os01g40430,
LOC_Os02g17680, LOC_Os03g36960, LOC_Os03g60850, LOC_Os01g15830, LOC_Os02g51740, LOC_Os03g61200, LOC4349457, LOC_Os01g64540, LOC_Os03g25790, LOC_Os02g54760, LOC_Os08g44950, LOC_Os03g53270, LOC_Os10g01290, LOC_Os09g38020, LOC_Os01g36930, LOC_Os03g06580, LOC_Os01g14420, LOC_Os01g07382, LOC_Os02g46380, LOC_Os01g43080, LOC_Os06g45000, LOC_Os01g09450, LOC_Os06g07820, LOC_Os10g43040, LOC_Os11g40100,
LOC_Os04g44820, LOC_Os12g09580, LOC_Os10g39970, LOC_Os06g39912, LOC_Os01g50960, LOC_Os02g34470, LOC4327455, LOC_Os01g37960, LOC_Os01g66110, LOC_Os02g35830, LOC_Os08g04110, LOC_Os01g18120, LOC_Os03g56000, LOC_Os09g34910, LOC_Os05g02200, LOC_Os06g50950, LOC9269065, LOC_Os12g43750, LOC_Os05g41110, LOC_Os07g42714, LOC_Os03g15460, LOC_Os01g01350, LOC_Os12g17830, LOC_Os06g01210, LOC_Os07g40710,
LOC_Os08g33210, LOC112936621, LOC_Os01g62420, LOC_Os02g10520, LOC_Os03g03360, LOC_Os06g09270, LOC_Os10g06690, LOC_Os09g02814, LOC_Os05g49800, LOC_Os02g34270, LOC_Os08g03350, LOC_Os02g08480, LOC_Os01g11110, LOC_Os08g24310, LOC_Os10g41340, LOC_Os08g02490, LOC_Os05g45880, LOC_Os03g11050, LOC_Os06g33970, LOC_Os08g39560, LOC_Os04g30780, LOC_Os01g74250, LOC_Os01g64450, LOC_Os02g46460, LOC_Os02g01450,
LOC4325260, LOC4330171, LOC_Os05g37190, LOC_Os03g57640, LOC_Os03g22510, LOC_Os03g46650, LOC_Os05g50700, LOC_Os03g39610, LOC4347055, LOC4325860, LOC_Os09g16714, LOC_Os02g32970, LOC_Os07g43420, LOC_Os01g50350, LOC_Os04g56760, LOC_Os06g49460, LOC_Os07g37420, LOC_Os07g46670, LOC_Os01g09300, LOC_Os01g61640, LOC_Os03g43880, LOC_Os12g33944, LOC_Os04g54870, LOC_Os03g07960, LOC_Os10g34920,
LOC_Os02g29550, LOC_Os01g64110, LOC_Os04g28360, LOC_Os03g30840, LOC_Os03g51390, LOC_Os05g44070, LOC_Os03g29360, LOC_Os01g40499, LOC_Os09g24310, LOC_Os10g14180, LOC_Os10g01100, LOC_Os02g02620, LOC_Os01g47730, LOC_Os01g13660, LOC_Os06g17290, LOC_Os05g27950, LOC_Os06g06910, LOC_Os04g45130, LOC_Os04g43040, LOC_Os06g40720, LOC_Os01g04580, LOC4325308, LOC_Os08g24200, LOC_Os12g21700, LOC_Os03g21270,
LOC_Os06g01670, LOC_Os01g70390, LOC_Os02g56280, LOC_Os06g03660, LOC_Os11g01600, LOC_Os03g61990, LOC_Os04g57320, LOC_Os03g16980, LOC_Os02g33450, LOC_Os01g57030, LOC4340075, LOC_Os12g04750, LOC_Os08g02140, LOC_Os11g41140, LOC_Os02g03130, LOC4337193, LOC9270222, LOC4325244, LOC_Os10g28050, LOC_Os07g07490, LOC_Os07g34589, LOC_Os02g50570, LOC_Os06g35910, LOC_Os01g58020, LOC_Os10g42250,
LOC_Os10g38206, LOC_Os03g56670, LOC_Os01g25880, LOC4340742, LOC_Os02g56550, LOC_Os03g40310, LOC_Os02g02860, LOC_Os12g10880, LOC4336116, LOC_Os05g01380, LOC_Os05g26840, LOC_Os05g18604, LOC4339231, LOC_Os10g42130, LOC_Os07g38170, LOC_Os02g55980, LOC_Os02g32760, LOC_Os10g23100, LOC_Os06g07540, LOC_Os01g59600, LOC_Os06g50650, LOC_Os05g02070, LOC_Os10g30600, LOC_Os06g19990, LOC_Os06g08610,
LOC_Os08g41670, LOC_Os11g44870, LOC_Os07g13969, LOC_Os09g38110, LOC_Os05g43790, LOC_Os07g07610, LOC_Os03g24940, LOC_Os12g17600, LOC_Os01g70730, LOC_Os09g38320, LOC_Os01g63060, LOC4337456, LOC_Os12g32992, LOC_Os07g41750, LOC_Os08g09300, LOC_Os05g05560, LOC_Os02g05930, LOC_Os08g44400, LOC_Os08g31140, LOC_Os02g58580, LOC_Os02g57640, LOC_Os03g05260, LOC_Os03g32170, LOC_Os03g09170, LOC_Os02g44820,
LOC_Os07g35410, LOC_Os12g36170, LOC_Os10g39510, LOC_Os01g65630, LOC_Os05g27730, LOC_Os01g14440, LOC_Os09g38740, LOC_Os11g02350, LOC_Os10g42420, LOC_Os04g15690, LOC_Os11g02389, LOC4327662, LOC_Os05g30030, LOC4341774, LOC_Os02g38220, LOC_Os10g32680, LOC_Os02g50250, LOC_Os05g40300, LOC_Os05g11910, LOC_Os05g30530, LOC_Os01g47262, LOC9270777, LOC_Os04g31010, LOC_Os04g16722, LOC_Os11g27540,
LOC_Os05g45210, LOC4326916, LOC_Os10g30080, LOC_Os01g15270, LOC_Os10g33350, LOC_Os09g37120, LOC_Os01g11120, LOC_Os06g04030, LOC_Os01g24680, LOC_Os02g46850, LOC_Os02g09650, LOC_Os03g07150, LOC_Os01g74650, LOC_Os08g43620, LOC_Os04g37670, LOC_Os08g37670, LOC_Os02g41590, LOC_Os10g30610, LOC_Os09g35910, LOC_Os02g10070, LOC_Os02g41510, LOC4341335, LOC_Os01g68770, LOC_Os05g15230, LOC_Os04g45070,
LOC_Os01g73000, LOC_Os11g02240, LOC_Os04g42340, LOC_Os11g05780, LOC_Os09g19640, LOC_Os09g36160, LOC4335314, LOC_Os09g15284, LOC4332331, LOC_Os03g18510, LOC4337979, LOC_Os01g04050, LOC_Os02g45460, LOC_Os06g01972, LOC_Os03g24339, LOC_Os12g38010, LOC_Os04g17050, LOC_Os02g46030, LOC_Os10g37120, LOC_Os01g62130, LOC_Os10g39010, LOC_Os06g45380, LOC_Os06g35530, LOC_Os05g24560, LOC_Os12g35350,
LOC_Os04g49450, LOC4349212, LOC_Os03g57530, LOC_Os06g41730, LOC_Os01g11240, LOC_Os07g14150, LOC_Os07g37240, LOC_Os06g03640, LOC_Os08g29590, LOC_Os04g52504, LOC_Os02g20410, LOC_Os01g03330, LOC4325039, LOC_Os07g14910, LOC_Os03g55570, LOC4336290, LOC_Os02g01250, LOC_Os09g35860, LOC_Os02g06910, LOC_Os08g34140, LOC_Os07g40290, LOC_Os04g37770, LOC_Os03g02544, LOC_Os05g02820, LOC_Os01g15320,
LOC_Os08g35760, LOC_Os03g59760, LOC_Os01g53910, LOC_Os01g16030, LOC_Os09g16510, LOC_Os07g36560, LOC4332466, LOC_Os06g03220, LOC_Os04g35300, LOC_Os03g63760, LOC_Os12g40115, LOC_Os01g49190, LOC_Os08g44340, LOC_Os05g41540, LOC_Os04g49954, LOC_Os01g27020, LOC4331817, LOC_Os02g15290, LOC_Os03g08880, LOC_Os07g42510, Os06g0118600, LOC_Os02g02340, LOC_Os11g32480, LOC_Os12g12170, LOC_Os02g33550,
LOC_Os01g50440, LOC_Os05g29030, LOC4347118, LOC_Os04g56740, LOC_Os01g15448, LOC_Os01g32800, LOC107276351, LOC_Os03g12530, LOC_Os07g44004, LOC_Os08g06140, LOC_Os06g13720, LOC_Os02g02750, LOC_Os04g36058, LOC_Os06g46930, LOC_Os06g06820, LOC_Os05g10620, LOC_Os01g46440, LOC_Os12g29670, LOC_Os11g04200, LOC_Os10g19200, LOC_Os09g19560, LOC_Os01g56680, LOC_Os02g29980, LOC_Os10g21266, LOC_Os02g39070,
LOC_Os06g43470, LOC_Os11g38650, LOC_Os03g29920, LOC_Os01g10010, LOC_Os12g25660, LOC_Os02g54600, LOC_Os05g41030, LOC_Os10g35110, LOC_Os05g28010, LOC_Os02g18510, LOC_Os01g72870, LOC_Os12g13890, LOC_Os01g10080, LOC_Os10g05990, LOC_Os07g13270, LOC_Os09g20220, LOC_Os04g56100, LOC_Os04g47300, LOC_Os03g30430, LOC107276353, LOC_Os01g04570, LOC_Os02g40110, LOC_Os07g37030, Os02g0792600, LOC_Os11g04409,
LOC_Os05g24550, LOC_Os03g13170, LOC_Os03g37810, LOC_Os03g05280, LOC_Os05g01444, LOC_Os02g54060, LOC_Os03g20210, LOC_Os07g43310, LOC_Os08g18044, LOC_Os11g27799, LOC_Os06g06030, LOC_Os03g31679, LOC_Os09g35970, LOC_Os03g44830, LOC_Os07g02460, LOC_Os08g41100, LOC_Os09g33520, LOC_Os02g49332, LOC_Os06g50000, LOC_Os05g06780, LOC_Os03g63020, LOC_Os06g16290, LOC_Os01g06660, LOC_Os12g02370, LOC_Os06g50040,
LOC_Os01g25440, LOC_Os03g63999, LOC_Os11g02080, LOC_Os01g59680, LOC_Os03g56782, LOC_Os04g44750, LOC_Os09g21340, LOC_Os01g57470, LOC_Os12g08770, LOC_Os06g04280, LOC_Os01g22370, LOC_Os10g29530, LOC_Os02g06090, LOC_Os04g55220, LOC_Os01g52390, LOC_Os10g40830, LOC_Os02g56930, LOC_Os07g43900, LOC_Os04g58320, LOC4346157, LOC_Os02g17640, LOC_Os12g02080, LOC_Os07g44330, LOC_Os06g22870, LOC_Os02g05744,
LOC_Os05g07632, LOC_Os02g07410, LOC_Os03g06980, LOC_Os07g12720, LOC_Os01g14514, LOC_Os01g72910, LOC_Os02g02830, LOC_Os02g51330, LOC4338155, LOC4339000, LOC_Os01g62584, LOC_Os03g07170, LOC_Os03g57040, LOC_Os11g16580, LOC_Os06g01370, LOC_Os07g35370, LOC_Os04g58580, LOC_Os02g07820, LOC_Os02g30320, LOC_Os05g10210, LOC_Os07g38540, LOC_Os05g41290, LOC_Os07g45400, LOC_Os05g48610, LOC_Os04g47220,
LOC_Os07g27810, LOC_Os02g32840, LOC_Os04g59040, LOC4331642, LOC_Os05g41130, LOC_Os01g15900, LOC_Os02g15610, LOC_Os07g37250, LOC_Os10g28230, LOC_Os01g50760, LOC_Os04g58860, LOC_Os03g39710, LOC_Os01g73200, LOC_Os11g02070, LOC_Os09g04384, LOC_Os10g03850, LOC_Os12g13150, LOC_Os06g49890, LOC_Os12g14110, LOC_Os04g55000, LOC_Os02g35770, LOC4336276, LOC_Os01g48380, LOC_Os09g11970, LOC_Os06g47230,
LOC_Os03g10200, LOC_Os03g60840, LOC4339934, LOC_Os01g16310, LOC_Os06g13030, LOC_Os12g13300, LOC_Os03g56580, LOC_Os11g01890, LOC_Os03g42830, LOC_Os03g13200, LOC_Os01g23630, LOC_Os12g03420, LOC4332368, LOC_Os10g36350, LOC_Os02g08320, LOC_Os01g69130, LOC_Os01g71230, LOC_Os11g33050, LOC_Os01g70930, LOC_Os02g43820, LOC_Os07g05810, LOC_Os07g36110, LOC_Os01g49670, LOC_Os10g21418, LOC_Os01g60650,
LOC_Os01g42980, LOC_Os06g51410, LOC_Os02g45120, LOC_Os09g36830, Os03g0821250, LOC_Os01g25540, LOC_Os09g28470, LOC_Os05g44170, LOC_Os03g08020, LOC_Os02g17280, LOC_Os09g37006, LOC_Os06g36400, LOC_Os06g45950, LOC_Os05g39650, LOC_Os08g15840, LOC_Os08g41500, LOC_Os10g22520, LOC4342343, LOC_Os01g43895, LOC_Os07g33850, LOC_Os01g58039, LOC_Os10g28299, LOC_Os11g34230, LOC_Os04g37480, LOC_Os05g51754,
LOC_Os01g08470, LOC_Os10g33800, LOC_Os11g43530, LOC_Os05g01490, LOC_Os04g48830, LOC_Os04g10214, LOC_Os04g47260, LOC_Os09g39380, LOC_Os03g06220, LOC_Os02g10500, LOC_Os04g54800, LOC_Os01g58420, LOC_Os05g01710, LOC4344334, LOC_Os07g41410, LOC_Os01g44230, LOC_Os07g01870, LOC_Os03g09280, LOC_Os03g21600, LOC_Os01g01369, LOC_Os03g03130, LOC_Os06g07780, LOC_Os02g52770, LOC_Os10g32760, LOC_Os08g10100,
LOC_Os03g38359, LOC_Os09g30412, LOC_Os12g42420, LOC_Os04g56670, LOC_Os02g57670, LOC_Os01g12000, LOC_Os02g47590, LOC_Os04g31924, LOC_Os09g39670, LOC_Os05g09704, LOC_Os12g13380, LOC_Os06g47544, LOC4327298, LOC_Os08g07960, LOC_Os11g47610, LOC_Os12g07550, LOC_Os01g72090, LOC_Os09g34850, LOC_Os12g40900, LOC4329091, LOC_Os10g14194, LOC_Os03g15700, LOC_Os07g46170, LOC_Os01g48270, LOC_Os02g07350,
LOC_Os03g13560, LOC_Os11g03910, LOC_Os07g36130, LOC4341880, LOC_Os01g32300, LOC_Os02g58550, LOC_Os10g17280, LOC_Os01g17180, LOC_Os08g08570, LOC4332482, LOC_Os01g35580, LOC_Os03g36730, LOC_Os05g51540, LOC_Os02g36390, LOC_Os02g03430, LOC4348847, LOC_Os03g53020, LOC_Os08g28230, LOC_Os01g41010, LOC_Os06g36380, LOC_Os08g01310, LOC_Os04g36040, LOC_Os03g25920, LOC_Os05g06390, LOC_Os07g40940,
LOC_Os06g44034, LOC_Os11g10710, LOC_Os07g10256, LOC_Os02g33070, LOC_Os05g38640, LOC_Os03g47780, LOC_Os08g31510, LOC_Os01g71770, LOC_Os07g35140, LOC_Os02g51770, LOC_Os06g11150, LOC_Os01g68790, LOC_Os08g44010, LOC_Os08g19670, LOC_Os09g11460, LOC_Os04g31110, LOC_Os01g03750, LOC4332345, LOC_Os04g41350, LOC_Os03g63410, LOC_Os10g32960, LOC_Os12g08760, LOC_Os02g45750, LOC_Os01g74370, LOC_Os06g44910,
LOC_Os01g58870, LOC_Os08g01660, LOC_Os09g09650, LOC_Os07g07230, LOC_Os11g44940, LOC_Os10g01060, LOC_Os07g49020, LOC_Os08g40100, Os02g0126600, LOC_Os09g32952, LOC_Os04g05080, LOC_Os02g19770, LOC_Os07g34900, LOC_Os08g17500, LOC_Os01g55570, LOC_Os01g03110, LOC_Os06g02220, LOC_Os08g41340, LOC_Os04g34490, LOC_Os06g33810, LOC_Os04g34970, LOC_Os06g13170, LOC_Os11g05370, LOC_Os08g14880, LOC_Os06g47640,
LOC_Os05g49670, LOC_Os03g01900, LOC_Os11g41160, LOC_Os06g16420, LOC_Os06g22380, LOC_Os06g01500, LOC_Os03g62630, LOC_Os03g13460, LOC_Os01g07910, LOC_Os05g33100, LOC_Os05g39310, LOC_Os02g27480, LOC_Os01g71300, LOC_Os06g48030, LOC_Os05g27320, LOC_Os09g02400, LOC_Os03g51690, LOC_Os02g37480, LOC_Os02g53180, LOC_Os04g40080, LOC_Os02g46962, LOC_Os05g04210, LOC_Os06g46820, LOC_Os04g54240, LOC_Os10g03550,
LOC_Os12g40890, LOC_Os07g35390, LOC_Os02g26720, LOC_Os11g05380, LOC_Os01g50934, Os01g0647200, LOC_Os11g41130, LOC_Os10g14011, LOC_Os02g33820, LOC_Os02g33590, LOC_Os04g40310, LOC_Os01g09880, LOC_Os03g58700, LOC_Os07g43060, LOC_Os03g09230, LOC_Os05g05320, LOC_Os08g37480, LOC_Os02g50130, LOC_Os01g65760, LOC_Os03g63450, LOC_Os09g02284, LOC_Os03g11900, LOC_Os02g50040, LOC_Os08g30370, LOC_Os11g37950,
LOC_Os12g33240, LOC_Os05g50190, LOC_Os09g33986, LOC_Os11g04950, LOC_Os01g47690, LOC_Os07g40450, LOC_Os01g14070, LOC4348134, LOC_Os01g48220, LOC4334477, LOC_Os04g52260, LOC_Os03g55320, LOC_Os04g12970, LOC_Os09g15480, LOC_Os12g38100, LOC_Os02g54990, LOC_Os04g09570, LOC_Os06g45410, LOC_Os12g41190, LOC4342167, LOC_Os02g50760, LOC_Os05g33570, LOC_Os01g14850, LOC_Os02g48360, LOC_Os06g15760,
LOC_Os01g12730, LOC_Os03g32270, LOC_Os10g41250, LOC_Os11g47160, LOC_Os01g69950, LOC_Os09g37510, LOC_Os02g37330, LOC_Os09g32670, LOC_Os03g64210, LOC_Os07g01904, LOC_Os04g39540, LOC_Os09g36200, LOC_Os05g50770, LOC4330124, LOC_Os05g48630, LOC_Os06g48230, LOC_Os02g44370, LOC_Os08g43470, LOC_Os05g46280, LOC_Os01g63810, LOC_Os05g05830, LOC_Os10g25230, LOC_Os01g39000, LOC_Os02g49980, LOC_Os07g03580,
LOC_Os02g12850, LOC_Os10g26150, LOC_Os02g05480, LOC_Os11g05860, LOC_Os01g72410, LOC_Os10g26640, LOC_Os02g46930, LOC_Os05g25920, LOC_Os12g04934, LOC_Os06g02000, LOC_Os02g12760, LOC_Os10g35820, LOC_Os08g43400, LOC_Os03g57460, LOC_Os02g44360, LOC_Os05g08900, LOC_Os02g45540, LOC_Os02g36710, LOC_Os08g37370, LOC_Os04g31700, LOC_Os07g33240, LOC_Os01g47330, LOC_Os02g26860, LOC_Os07g35740, LOC_Os03g22730,
LOC_Os08g37310, LOC_Os04g42000, LOC_Os07g31300, LOC_Os01g39790, LOC_Os01g15120, LOC_Os03g61829, LOC_Os05g41640, LOC_Os03g21800, LOC_Os01g66890, LOC_Os05g19150, LOC_Os05g04550, LOC_Os01g73960, LOC_Os03g02680, LOC_Os01g62060, LOC_Os06g10610, LOC_Os10g28080, LOC_Os01g43720, LOC_Os01g64520, LOC_Os01g57960, LOC_Os02g47210, LOC_Os07g36490, LOC_Os01g65370, LOC_Os02g50845, LOC_Os05g29020, LOC_Os05g08920,
LOC_Os01g19330, LOC_Os02g46420, LOC_Os06g05060, LOC_Os05g42424, LOC_Os04g38885, LOC_Os09g00999, LOC_Os07g02570, LOC_Os03g02550, LOC_Os10g42860, LOC_Os07g13810, LOC_Os06g36740, LOC_Os05g32310, LOC_Os04g50120, LOC_Os05g33210, LOC_Os01g01307, LOC_Os03g08280, LOC_Os05g30860, LOC_Os02g40880, LOC_Os07g47201, LOC_Os09g16760, LOC_Os07g07646, LOC_Os05g01990, LOC_Os07g07020, LOC_Os09g32520, LOC_Os05g05060
